# thiosulfate-thiol sulfurtransferase activity

Organism: Xenopus laevis
Source: Gene Ontology annotations
Aspect: molecular function
Evidence codes: IEA electronic annotation

Catalysis of the reaction: thiosulfate + 2 glutathione = glutathione disulfide + hydrogen sulfide + sulfite + 2 H+.

Genes annotated directly (1):
- tstd1.S (thiosulfate sulfurtransferase (rhodanese)-like domain containing 1 S homeolog): enables, IEA

Identifier: GO:0050337
Synonyms: thiosulphate-thiol sulphurtransferase activity
Parent terms: is a sulfurtransferase activity
